Organism: Arabidopsis thaliana
Source: Gene Ontology annotations
Aspect: molecular function
Evidence codes: EXP inferred from experiment; IDA direct assay; IEA electronic annotation

Genes annotated directly (2):
- AT5G44630 (Terpenoid cyclases/Protein prenyltransferases superfamily protein): enables, EXP PMID:15918888; IEA
- CYP706A3 (cytochrome P450, family 706, subfamily A, polypeptide 3): enables, IDA PMID:31628167

GO term: (+)-alpha-barbatene synthase activity
Catalysis of the reaction: (2E,6E)-farnesyl diphosphate = (+)-alpha-barbatene + diphosphate.
Identifier: GO:0102878
Parent terms: is a carbon-oxygen lyase activity, acting on phosphates
